Organism: Homo sapiens
Source: Enrichr library Virus-Host PPI P-HIPSTer 2020
Set type: human proteins that interact, or are predicted to interact, with a virus or viral protein
Resource: http://phipster.org/

Genes (41):
- CBX5 (chromobox 5)
- YWHAQ (tyrosine 3-monooxygenase/tryptophan 5-monooxygenase activation protein theta)
- CTNNB1 (catenin beta 1)
- STAT3 (signal transducer and activator of transcription 3)
- ESR1 (estrogen receptor 1)
- ELAVL1 (ELAV like RNA binding protein 1)
- PLEC (plectin)
- SFN (stratifin)
- TERF1 (telomeric repeat binding factor 1)
- CD8A (CD8 subunit alpha)
- TRIB3 (tribbles pseudokinase 3)
- TP53 (tumor protein p53)
- ATM (ATM serine/threonine kinase)
- HSP90AA1 (heat shock protein 90 alpha family class A member 1)
- YWHAB (tyrosine 3-monooxygenase/tryptophan 5-monooxygenase activation protein beta)
- YWHAZ (tyrosine 3-monooxygenase/tryptophan 5-monooxygenase activation protein zeta)
- EP300 (EP300 lysine acetyltransferase)
- VCAM1 (vascular cell adhesion molecule 1)
- YWHAE (tyrosine 3-monooxygenase/tryptophan 5-monooxygenase activation protein epsilon)
- BRCA1 (BRCA1 DNA repair associated)
- YWHAG (tyrosine 3-monooxygenase/tryptophan 5-monooxygenase activation protein gamma)
- CSNK2A1 (casein kinase 2 alpha 1)
- VCP (valosin containing protein)
- CUL3 (cullin 3)
- TAP2 (transporter 2, ATP binding cassette subfamily B member)
- CALR (calreticulin)
- TERF2 (telomeric repeat binding factor 2)
- CUL1 (cullin 1)
- SQSTM1 (sequestosome 1)
- FN1 (fibronectin 1)
- SRC (SRC proto-oncogene, non-receptor tyrosine kinase)
- CDK2 (cyclin dependent kinase 2)
- F2 (coagulation factor II, thrombin)
- LILRB1 (leukocyte immunoglobulin like receptor B1)
- HSP90AB1 (heat shock protein 90 alpha family class B member 1)
- GRB2 (growth factor receptor bound protein 2)
- STAT1 (signal transducer and activator of transcription 1)
- ABL1 (ABL proto-oncogene 1, non-receptor tyrosine kinase)
- BAG3 (BAG cochaperone 3)
- TRAF2 (TNF receptor associated factor 2)
- YWHAH (tyrosine 3-monooxygenase/tryptophan 5-monooxygenase activation protein eta)

Gene list: Norovirus Hu/GII.3/Jingzhou/2013402/CHN nonstructural protein
